# BIFEMELANE

Organism: Homo sapiens
Source: DGIdb

Targets (4):
- CYP3A4 (cytochrome P450 family 3 subfamily A member 4): DTC
- MAOA (monoamine oxidase A): inhibitor; GuideToPharmacology
- CYP1A2 (cytochrome P450 family 1 subfamily A member 2): DTC
- MAOB (monoamine oxidase B): inhibitor; GuideToPharmacology
